Organism: Homo sapiens
Source: DIANA-TarBase v9

Targets supported by HITS-CLIP (63):
- RSRC2 (arginine and serine rich coiled-coil 2)
- SHISA6 (shisa family member 6)
- PTPRD (protein tyrosine phosphatase receptor type D)
- MAPT (microtubule associated protein tau)
- IL6ST (interleukin 6 cytokine family signal transducer)
- RC3H1 (ring finger and CCCH-type domains 1)
- LONRF1 (LON peptidase N-terminal domain and ring finger 1)
- RAPGEF1 (Rap guanine nucleotide exchange factor 1)
- KDR (kinase insert domain receptor)
- THOC2 (THO complex subunit 2)
- MED13L (mediator complex subunit 13L)
- NCAM1 (neural cell adhesion molecule 1)
- RPS3A (ribosomal protein S3A)
- OGT (O-linked N-acetylglucosamine (GlcNAc) transferase)
- DCBLD2 (discoidin, CUB and LCCL domain containing 2)
- HNRNPH2 (heterogeneous nuclear ribonucleoprotein H2)
- RAB18 (RAB18, member RAS oncogene family)
- BZW2 (basic leucine zipper and W2 domains 2)
- RNF139 (ring finger protein 139)
- ZBTB18 (zinc finger and BTB domain containing 18)
- CHD7 (chromodomain helicase DNA binding protein 7)
- COL27A1 (collagen type XXVII alpha 1 chain)
- SLC22A17 (solute carrier family 22 member 17)
- ALMS1 (ALMS1 centrosome and basal body associated protein)
- CHD9 (chromodomain helicase DNA binding protein 9)
- PCDH17 (protocadherin 17)
- NET1 (neuroepithelial cell transforming 1)
- SKI (SKI proto-oncogene)
- SMARCC1 (SWI/SNF related BAF chromatin remodeling complex subunit C1)
- TNS1 (tensin 1)
- SPTBN1 (spectrin beta, non-erythrocytic 1)
- SLC30A5 (solute carrier family 30 member 5)
- MSH4 (mutS homolog 4)
- SLC39A6 (solute carrier family 39 member 6)
- TDP2 (tyrosyl-DNA phosphodiesterase 2)
- ZMYM2 (zinc finger MYM-type containing 2)
- BCLAF3 (BCLAF1 and THRAP3 family member 3)
- PANK3 (pantothenate kinase 3)
- ANKRD45 (ankyrin repeat domain 45)
- ARL6IP5 (ARF like GTPase 6 interacting protein 5)
- CAPZA1 (capping actin protein of muscle Z-line subunit alpha 1)
- NSF (N-ethylmaleimide sensitive factor, vesicle fusing ATPase)
- SNAP91 (synaptosome associated protein 91)
- CHD8 (chromodomain helicase DNA binding protein 8)
- RALBP1 (ralA binding protein 1)
- IPO7 (importin 7)
- UBA1 (ubiquitin like modifier activating enzyme 1)
- PIAS1 (protein inhibitor of activated STAT 1)
- ZFAND5 (zinc finger AN1-type containing 5)
- ENSG00000285777
- PPP4R3B (protein phosphatase 4 regulatory subunit 3B)
- ABCC1 (ATP binding cassette subfamily C member 1 (ABCC1 blood group))
- RCOR1 (REST corepressor 1)
- PCM1 (pericentriolar material 1)
- ANKRD27 (ankyrin repeat domain 27)
- DCUN1D1 (defective in cullin neddylation 1 domain containing 1)
- BICRAL (BICRA like chromatin remodeling complex associated protein)
- UNC79 (unc-79 subunit of NALCN channel complex)
- GLI3 (GLI family zinc finger 3)
- YLPM1 (YLP motif containing 1)
- STT3A (STT3 oligosaccharyltransferase complex catalytic subunit A)
- TFAM (transcription factor A, mitochondrial)
- TOPBP1 (DNA topoisomerase II binding protein 1)

Targets supported by HITS-CLIP, PAR-CLIP (5):
COPS2, NBEA, NOP10, PKN2, SERBP1

Targets supported by PAR-CLIP (321):
AAK1, ABL2, ACBD3, ACTR5, ACVR1B, ADIPOR2, ADNP, AFF4, AK3, AKAP1, AKAP11, AKIRIN1, AMD1, AMMECR1, AP1S3, APP, APPL1, ARPC5, ARPP19, ARRDC4, ASF1A, ASH1L, ATP5F1A, AZI2, BAZ1B,
BLTP3B, BMP2, BMP6, BNIP2, BRAF, BTBD3, BTF3L4, BTG1, C9orf72, CAND1, CAT, CBL, CBLL1, CBX5, CCDC97, CD55, CDC73, CDCA8, CDK1, CDKL5, CDV3, CFL2, CHD4, CHTF8, CNOT8,
CNTRL, COPS3, CPSF7, CREBZF, CRK, CRKL, CTCF, CYRIB, CYSTM1, DCAF5, DCTD, DDI2, DDX17, DDX5, DERL2, DIDO1, DKK1, DMD, DNAH17, DNAJC7, DNTTIP1, DPP8, DTWD1, DUSP7, DYNLT3,
EEF2, EFHD2, EIF1AD, EIF2B4, EIF4B, ENSG00000285404, EPC2, ERCC6L, ERF, ERGIC2, ERI3, ETF1, ETNK1, EWSR1, EXT1, FAM217B, FAM76B, FBL, FBXO45, FGF2, FGFR1OP2, FOSL1, FUBP1, GCNT2, GNA12,
GNB4, GNG12, GOLGA4, GPATCH2, GPCPD1, GPRC5A, GRB2, GRIN2A, GTPBP2, HERPUD1, HIVEP1, HNRNPH1, HNRNPH3, HNRNPUL1, HYCC1, IDH1, IGF2R, IKBIP, INSIG1, INTS6, IP6K2, IQGAP1, IRF1, IVNS1ABP, KCMF1,
KCNJ2, KCTD3, KHSRP, KIAA1586, KIF5B, KLF4, KLF9, KLHL18, KMT2D, KPNB1, LACTB, LARP4, LATS1, LOC112694756, LOC128125822, LRIG2, LYRM2, LZIC, MADD, MAGI3, MBNL1, MBNL2, MBTPS1, MCM7, MED21,
MEGF9, MEST, METTL14, MGA, MGST1, MIER3, MN1, MRPL42, MRPL44, MT-ATP6, MTDH, MTMR3, NAA15, NACC2, NCS1, NF1, NFAT5, NFATC2IP, NFE2L2, NFIB, NMT1, NONO, NR2F2, NSD1, NT5C3B,
NUDT21, ONECUT2, PABIR2, PABPC1, PAF1, PARD3B, PCDH18, PCDH7, PDE3A, PDE4D, PDE8A, PDIA6, PEG10, PEX12, PIK3R4, PLA2G4A, PLAG1, PLCL2, POLR1B, POLR2F, POU2F1, PPP1R12A, PPP2R1B, PPP3R1, PPP4R2,
PPP6R3, PPTC7, PRDM2, PRKAB2, PRR3, PSMD7, PTGS2, PTPN14, PUM2, PURA, PWWP2A, QKI, QSER1, RAB2A, RAD18, RAPGEF2, RARS1, RBBP6, RBM17, RFC2, RFK, RHOBTB1, RICTOR, RPF1, RPF2,
RPL37, RPRD2, RPS14, RPS29, RPS6KA3, RRH, RRP8, RUBCN, SDC2, SDHB, SEC24A, SH3BP5, SH3GL1, SHOC2, SIAH2, SIK1, SLBP, SLC20A2, SLC35H1, SLC38A1, SLC38A2, SLC4A1AP, SLC7A1, SMAD2, SMC4,
SOWAHC, SPECC1L, SPIN1, SPTY2D1, SREK1, SRSF2, SRSF7, SUB1, SYDE1, TADA1, TANC2, TAOK1, TASOR2, TBC1D20, TCF12, TEAD1, TENT4B, TENT5A, TET2, TFAP2A, TIAL1, TIPARP, TLNRD1, TMBIM6, TMEM167A,
TMEM9B, TNRC6B, TOR1AIP1, TOX4, TPST1, TRAK2, TSC1, UBAP1, UBE2B, UBE2I, UBE2Q1, UBN2, UCK2, UFM1, UGCG, UGP2, UQCRC2, URI1, USP14, USP48, USP8, UTP11, VPS29, WASF2, WNT3,
WTAP, YOD1, YTHDF1, ZBTB24, ZBTB33, ZBTB34, ZBTB35, ZC3H10, ZFPL1, ZNF107, ZNF143, ZNF383, ZNF507, ZNF592, ZNF638, ZNF644, ZNF652, ZNF708, ZNG1B, ZWILCH, ZYG11A

microRNA: hsa-miR-579-3p
